# phosphatidylinositol 3-kinase complex, class IB

Organism: Mus musculus
Source: Gene Ontology annotations
Aspect: cellular component
Evidence codes: IBA biological aspect of ancestor; IDA direct assay; IEA electronic annotation; ISO sequence orthology; ISS sequence or structural similarity

A class I phosphatidylinositol 3-kinase complex that possesses 1-phosphatidylinositol-4-phosphate 3-kinase activity; comprises a catalytic class IB phosphoinositide 3-kinase (PI3K) subunit and an associated regulatory subunit that is larger than, and unrelated to, the p85 proteins present in class IA complexes. Class IB PI3Ks are stimulated by G-proteins and do not interact with the SH2-domain containing adaptors that bind to Class IA PI3Ks.

Genes annotated directly (4):
- Pik3ca (phosphatidylinositol-4,5-bisphosphate 3-kinase catalytic subunit alpha): part of, IBA
- Pik3cg (phosphatidylinositol-4,5-bisphosphate 3-kinase catalytic subunit gamma): part of, IBA; IEA; ISO
- Pik3r5 (phosphoinositide-3-kinase regulatory subunit 5): part of, IEA; ISS
- Pik3r6 (phosphoinositide-3-kinase regulatory subunit 6): part of, IDA PMID:15797027; IEA

Identifier: GO:0005944
Synonyms: 1-phosphatidylinositol-4-phosphate 3-kinase, class IB complex; class IB PI3K complex; phosphoinositide 3-kinase complex, class IB
Parent terms: is a phosphatidylinositol 3-kinase complex, class I
